# nuclear-transcribed mRNA catabolic process, exonucleolytic (GO:0000291)

Organism: Caenorhabditis elegans
Source: WormEnrichr library GO Biological Process 2018
Set type: genes annotated to a Gene Ontology biological process

Genes (10):
- ccf-1 (CCR4-NOT transcription complex subunit 7)
- crn-5 (Exosome complex component RRP46 homolog)
- exos-2 (Exosome complex component RRP4 homolog)
- exos-3 (Exosome complex component RRP40)
- exos-4.1 (Putative exosome complex component RRP41)
- exos-4.2 (Exoribonuclease phosphorolytic domain-containing protein)
- exos-7 (Ribosomal RNA-processing protein 42)
- exos-8 (Ribosomal RNA-processing protein 43)
- exos-9 (Exosome complex component RRP45)
- rpb-7 (DNA-directed RNA polymerase II subunit RPB7)
